GO term: cellular response to glucose starvation
Species: Caenorhabditis elegans
Database: Gene Ontology annotations
Description: Any process that results in a change in state or activity of a cell (in terms of movement, secretion, enzyme production, gene expression, etc.) as a result of deprivation of glucose.
Identifier: GO:0042149
Parent terms: is a cellular response to starvation
Aspect: biological process
Evidence codes: IBA biological aspect of ancestor

Genes annotated directly: involved in, IBA (6):
- aakg-4 (CBS domain-containing protein)
- aakg-3 (CBS domain-containing protein)
- aak-2 (5'-AMP-activated protein kinase catalytic subunit alpha-2)
- aakg-2 (CBS domain-containing protein)
- aak-1 (5'-AMP-activated protein kinase catalytic subunit alpha-1)
- aakg-1 (CBS domain-containing protein)
